GO term: viral budding
Species: Canis lupus familiaris
Database: Gene Ontology annotations
Description: A viral process by which enveloped viruses acquire a host-derived membrane enriched in viral proteins to form their external envelope. The process starts when nucleocapsids, assembled or in the process of being built, induce formation of a membrane curvature in the host plasma or organelle membrane and wrap up in the forming bud. The process ends when the bud is eventually pinched off by membrane scission to release the enveloped particle into the lumenal or extracellular space.
Identifier: GO:0046755
Parent terms: is a viral process; part of virion assembly
Child terms with annotated genes: viral budding via host ESCRT complex (10); viral budding from plasma membrane (8)
Aspect: biological process
Evidence codes: IBA biological aspect of ancestor; IEA electronic annotation

Genes annotated directly (4):
- LRSAM1 (leucine rich repeat and sterile alpha motif containing 1): involved in, IEA
- MVB12A (multivesicular body subunit 12A): involved in, IEA
- MVB12B (multivesicular body subunit 12B): involved in, IBA; IEA
- TSG101 (tumor susceptibility 101): involved in, IEA

Further genes annotated to more specific terms (10):
- CHMP2A (charged multivesicular body protein 2A)
- CHMP7 (charged multivesicular body protein 7)
- CHMP4C (charged multivesicular body protein 4C)
- VPS37C (VPS37C subunit of ESCRT-I)
- CHMP2B (charged multivesicular body protein 2B)
- CHMP3 (charged multivesicular body protein 3)
- CHMP1A (charged multivesicular body protein 1A)
- VPS4A (vacuolar protein sorting 4 homolog A)
- VPS37B (VPS37B subunit of ESCRT-I)
- CHMP4A (charged multivesicular body protein 4A)
